# Tapetum

Organism: Homo sapiens
Source: Enrichr library Jensen TISSUES
Set type: genes or proteins expressed in a tissue or cell type
Resource: http://tissues.jensenlab.org/

Genes (20):
- VAX2 (ventral anterior homeobox 2)
- RPGR (retinitis pigmentosa GTPase regulator)
- CLPTM1 (CLPTM1 regulator of GABA type A receptor forward trafficking)
- CCZ1B (CCZ1B vacuolar protein trafficking and biogenesis associated)
- DTD1 (D-aminoacyl-tRNA deacylase 1)
- COX11 (cytochrome c oxidase copper chaperone COX11)
- RPL14 (ribosomal protein L14)
- PCARE (photoreceptor cilium actin regulator)
- RS1 (retinoschisin 1)
- FCRL2 (Fc receptor like 2)
- MCF2L2 (MCF.2 cell line derived transforming sequence-like 2)
- SEC31B (SEC31 homolog B, COPII component)
- PRCD (photoreceptor disc component)
- SAMD5 (sterile alpha motif domain containing 5)
- ABCB9 (ATP binding cassette subfamily B member 9)
- SRPX (sushi repeat containing protein X-linked)
- CCZ1 (CCZ1 vacuolar protein trafficking and biogenesis associated)
- LSM4 (LSM4 homolog, U6 small nuclear RNA and mRNA degradation associated)
- MATN3 (matrilin 3)
- SCARNA13 (small Cajal body-specific RNA 13)
